Pathway: Lidocaine (Local Anaesthetic) Action Pathway
Species: Mus musculus
Database: SMPDB, Enrichment Map gene sets
Identifier: SMP0000398
Note: members projected from human orthologs

Genes (27):
Adra1a, Atp1a1, Atp1a2, Atp1a3, Atp1b1, Atp1b2, Atp1b3, Cacna1a, Cacna2d2, Cacnb1, Chrna4, Chrnb2, Cyp1a2, Cyp3a16, Drd1, Grin1, Grin2a, Htr1a, Kcnd2, Oprm1, Pcsk2, Pomc, Scn10a, Scn1b, Slc6a2,
Slc6a3, Slc6a4
